Gene list: epithelium
Species: Homo sapiens
Database: Harmonizome dataset TISSUES Experimental Tissue Protein Expression Evidence Scores
Description: A membranous cellular tissue that covers a free surface or lines a tube or cavity of an animal body and serves especially to enclose and protect the other parts of the body, to produce secretions and excretions, and to function in assimilation. (BRENDA Tissue and Enzyme Source Ontology, BTO_0000416)
Set type: tissue
Association: protein-tissue associations by integrating evidence from experimental studies
Measurement: association by data aggregation

Genes (159):
S100A2, NPM1, RPS15A, PGAM4, IER3, RTN4, SLC25A3, PDLIM1, LAMC2, RPL41, LDHA, RPS11, RPS13, COX7A2, EEF2, HINT1, RPL36A, TMA7, NDRG1, RPS3A, NME2, NUP210L, KIF23, CD63, MYL6B,
RPL39, RPL34, RPL35, RPL32, RPL30, TGFBI, YWHAZ, RPL27A, PGAM1, EML6, TUBB6, RPLP1, RPLP0, HIF1A, RPS16, RPS15, SLC25A5, HSPA5, HSP90AA1, DSTN, RPS27A, TUBA4A, PRG1, COX8A, RPS7,
RPS6, TPT1, RPL23, RPL27, RPL24, RPL28, RPS8, RPS9, RPS5, FGFBP1, ARPC2, RPS26P6, POLR2L, TMSB4XP8, VIM, SNX22, RPS18, RPS19, RPS14, RPL14, RPL17, ATP5PB, FAU, MIF, PLEKHA7,
SAT1, MORF4L2, RPL19, RPL11, RPL10A, CALM2, RPS21, RPS28, RPS29, TMSB4X, COX6A1, RPL8, RPL9, RPL6, RPL4, RPL5, RACK1, FTH1, S100A11, S100A10, S100A14, CSTA, B2M, RPS23, RPS25,
RPS24, DDIT4, ENO1, FKBP1C, RPL17P9, RPL18A, LAMB3, SERPINB5, SNRPD2, PPA1, YBX1, UBA52, YWHAQ, PPIB, FDFT1, RPL37A, KRT6A, RPS26, CLIC1, H3-5, ATP5F1A, DDAH2, SPINT2, EEF1B2, PLS3,
CSTB, RHOA, RBFOX2, RPL37, TXNDC17, FLOT1, MYL6, ATP5MC3, LGALS3, LGALS1, S100A8, EIF1, S100A5, TXN, ANXA1, CHCHD2P9, KRT5, H2AZ1, G0S2, CAV1, ATP5F1B, ATP5F1E, KRT17, KRT14, KRT19,
TMSB10, MYL12A, ANXA8L1, UBB, UBC, LONP1, UQCRH, EIF3L, RPL35A
